# GO0038166 angiotensin mediated signaling pathway

Organism: Mus musculus
Source: miEAA, miRWalk GO mature

microRNAs (6):
mmu-miR-19b-3p mmu-miR-362-5p mmu-miR-340-5p mmu-miR-301b-3p mmu-miR-26a-5p mmu-miR-324-3p
